# SUMO conjugating enzyme activity (GO:0061656)

Organism: Homo sapiens
Source: miEAA, GO Annotations indirect mature

microRNAs (17):
- hsa-let-7b-5p
- hsa-miR-1-3p
- hsa-miR-188-5p
- hsa-miR-195-3p
- hsa-miR-200c-3p
- hsa-miR-214-3p
- hsa-miR-30c-5p
- hsa-miR-30e-5p
- hsa-miR-324-5p
- hsa-miR-361-3p
- hsa-miR-4426
- hsa-miR-4647
- hsa-miR-4662b
- hsa-miR-4707-3p
- hsa-miR-652-3p
- hsa-miR-6789-3p
- hsa-miR-7108-3p
